Organism: Homo sapiens
Source: Enrichr library Rummagene kinases
Set type: gene sets mined from supplementary tables of open-access papers
Resource: https://rummagene.com/

Genes (16):
MAPK10, MAPK8, MAPKAPK2, MAPKAPK5, MARK2, MARK4, MKNK2, NEK2, NEK6, NEK9, RPS6KA5, SRPK3, STK10, STK26, STK3, STK38L

Gene list: PMC4522657-srep12728-s1.pdf-3-IRAK1 IRAK1
Study: PMC4522657
